# ciliary part

Organism: Homo sapiens
Source: Harmonizome dataset COMPARTMENTS Curated Protein Localization Evidence Scores
Set type: cellular component
Association: protein-cellular component associations by integrating evidence from manual literature curation
Measurement: association by literature curation

Any constituent part of a cilium, a specialized eukaryotic organelle that consists of a filiform extrusion of the cell surface. Each cilium is bounded by an extrusion of the cytoplasmic (plasma) membrane, and contains a regular longitudinal array of microtubules, anchored basally in a centriole. (Gene Ontology, GO_0044441)

Genes (239):
DNAH5, MACIR, TPGS1, TMEM67, CEP19, B9D1, PARD3, CFAP20, UMOD, OFD1, ODF2, TEKT2, TEKT1, PTPN23, RPGRIP1L, TTLL6, RPGR, DNAH9, RP2, MKS1, CEP41, FAM161A, DNAH11, TTC8, UNC119B,
RHO, CCSAP, SPTBN5, PRKACA, PKD2, IFT140, AHI1, BBS9, BBS1, BBS2, TMEM237, POC1B, POC1A, BBS7, NPHP1, KIAA0586, TBC1D30, TBC1D7, PKHD1, RTTN, SEPTIN12, B9D2, DNAI1, SCNN1A, ARL6,
DZIP1, PROM1, SEPTIN2, CPLANE2, CABYR, GUCA1C, TMEM17, PDE6B, CEP290, DHRS3, GUCA1A, GNB1, OPN1LW, PDE6G, IFT57, ABCA4, TOPORS, PDE6A, TMEM231, RAB3IP, GUCY2F, PGAM4, GUCA1B, GNGT1, CC2D2A,
CEP20, WDR35, OPN1MW2, GUCY2D, GNAT2, TMEM216, CATSPERD, SLC26A6, SLC26A3, DZIP1L, CROCC, BBS4, GNAT1, DYNC2I2, OPN1SW, NHERF1, CIMAP3, TTBK2, TCTN1, TCTN2, GRK1, BBOF1, ARL13B, EVC, IFT88,
OPN1MW, NAPEPLD, RAB28, BBS5, IFT172, SHANK3, SHANK2, CASK, PSEN1, PSEN2, PGK2, SPEF2, AKAP4, AKAP9, CETN2, KLC3, CLTB, KLC2, LDHA, PRPH, PFKM, EPS15, NME7, GSTM3, AKT1,
NEDD1, SEPTIN4, PCM1, IFT27, IFT20, CATSPERG, KIF5B, IFT56, PCNT, CNGA3, CNGA1, PACRG, PTCHD3, CETN3, C2CD3, GLIPR1L1, SSNA1, PHLPP2, EZR, CATSPER4, AKAP3, KCTD10, GAPDHS, IFT81, SSTR3,
IFT54, RAB8B, AK2, KNCN, DISC1, CBY1, TSPEAR, SMO, ROM1, FLACC1, CDHR1, APP, RAB8A, FSCB, IRS1, IFT122, TUBG1, ODAD1, CEP162, DNAH17, DNAH2, DNAH1, DNAH7, DNAH3, DNAH8,
DNAI2, DNALI1, ARFGEF2, RSPH4A, WDR19, IFT43, TTC21B, DYNC2LI1, ODF1, TXNDC2, CIMAP1A, IFT46, IFT74, ODF4, CTSH, IFT70A, IFT80, IFT70B, DNAH6, IFT38, IFT52, AK1, ARL2BP, NPHP4, DNAAF1,
INPP5E, ODAD2, CCDC39, ALMS1, ATG5, KIFAP3, WDPCP, ARPC4, SPAG6, DRC1, ATG7, GABARAP, SPEF1, SPAG16, TTLL8, IFT25, KIF17, KIF3B, AMBRA1, SEPTIN7, RP1L1, ATG14, PIK3R4, PIK3C3, ATG16L1,
KIF3A, MAP1LC3B, IFT22, EFHC1, RSPH9, DNAAF19, MNS1, GNAT3, MAPT, DYNLT4, RP1, DYNC2H1, RPGRIP1, TULP3
